Pathway: coenzyme A biosynthesis II (eukaryotic)
Species: Homo sapiens
Database: Biocyc, Enrichment Map gene sets
Identifier: PWY-7851

Genes (3):
COASY, PPCDC, PPCS
